# Abnormal thymus morphology

Organism: Homo sapiens
Source: Human Phenotype Ontology gene annotations

Abnormality of the thymus, an organ located in the upper anterior portion of the chest cavity just behind the sternum and whose main function is to provide an environment for T lymphocyte maturation.

Genes with this phenotype in their diseases (3):
- EPG5 (ectopic P-granules 5 autophagy tethering factor): Vici syndrome (OMIM:242840)
- FRAS1 (Fraser extracellular matrix complex subunit 1): Fraser syndrome 1 (OMIM:219000)
- TBX1 (T-box transcription factor 1): DiGeorge syndrome (OMIM:188400)

Further genes annotated to more specific terms (54):
ADA, AK2, AKT1, ALG14, ANTXR2, ARVCF, ATM, CDKN1B, CDKN2B, CHD7, COMT, DCLRE1C, ERCC8, FOXN1, FREM2, G6PC3, GP1BB, HIRA, IL2RG, JMJD1C, KMT2D, LTBP4, MCM10, MEN1, MTHFR,
NEK9, NSMCE3, ORAI1, PEX5, PI4KA, PLXND1, POLD3, POLR1B, POLR1C, POLR1D, POLR3A, PTEN, RAG1, RAG2, RORC, RREB1, SEC24C, SEL1L, SKIC2, SKIC3, TBX2, TCOF1, TFAP2A, TNF, TP63,
TTC7A, UFD1, VANGL2, WAS

Identifier: HP:0000777
Synonyms: Abnormality of the thymus
Parent terms: is a Abnormality of the endocrine system; is a Abnormality of the lymphatic system
Child terms with annotated genes: Thymic hormone decreased (1); Aplasia/Hypoplasia of the thymus (44); Thymus hyperplasia (6); Ectopic thymus tissue (1); Neoplasm of the thymus (4)
